Organism: Xenopus laevis
Source: Alliance of Genome Resources disease annotations
Evidence codes: IEA electronic annotation

Associated genes (1):
- spg7.L: implicated via orthology, IEA based on SPG7 (Hsa)

Disease: hereditary spastic paraplegia 7
A hereditary spastic paraplegia that is characterized by slowly progressive onset, usually between 18-60 years of age, and generally more severe spasticity and has material basis in mutation in the SPG7 gene on chromosome 16q24.
Identifier: DOID:0110816
Synonyms: autosomal recessive spastic paraplegia 7; hereditary spastic paraplegia, paraplegin type; spastic paraplegia 7; spastic paraplegia type 7; SPG7
Parent terms: is a autosomal recessive disease; is a hereditary spastic paraplegia
